# malate synthase activity

Organism: Xenopus tropicalis
Source: Gene Ontology annotations
Aspect: molecular function
Evidence codes: IEA electronic annotation

Catalysis of the reaction: acetyl-CoA + glyoxylate + H2O = (S)-malate + CoA + H+.

Genes annotated directly (2):
- XB5866417 (malate synthase, glyoxysomal): enables, IEA
- clybl (citrate lyase beta like): enables, IEA

Identifier: GO:0004474
Parent terms: is a acyltransferase activity, acyl groups converted into alkyl on transfer
